Organism: Homo sapiens
Source: SMPDB, Enrichment Map gene sets

Genes (13):
- FBP2 (fructose-bisphosphatase 2)
- PRPSAP1 (phosphoribosyl pyrophosphate synthetase associated protein 1)
- H6PD (hexose-6-phosphate dehydrogenase/glucose 1-dehydrogenase)
- TKTL1 (transketolase like 1)
- PFKM (phosphofructokinase, muscle)
- DERA (deoxyribose-phosphate aldolase)
- PGD (phosphogluconate dehydrogenase)
- TALDO1 (transaldolase 1)
- RBKS (ribokinase)
- RPIA (ribose 5-phosphate isomerase A)
- GPI (glucose-6-phosphate isomerase)
- RPE (ribulose-5-phosphate-3-epimerase)
- ALDOB (aldolase, fructose-bisphosphate B)

Pathway: Ribose-5-phosphate Isomerase Deficiency
Identifier: SMP0120584
